MP:0002796 impaired skin barrier function
Mus musculus, Enrichr library MGI Mammalian Phenotype 2017

Set type: genes associated with a phenotype

Genes (51):
- Loricrin (loricrin cornified envelope precursor protein)
- Abca12 (ATP-binding cassette, sub-family A member 12)
- Abhd5 (abhydrolase domain containing 5)
- Acer1 (alkaline ceramidase 1)
- Alox12b (arachidonate 12-lipoxygenase, 12R type)
- Bcl11b (B cell leukemia/lymphoma 11B)
- Casp14 (caspase 14)
- Cd44 (CD44 antigen)
- Cers3 (ceramide synthase 3)
- Chuk (conserved helix-loop-helix ubiquitous kinase)
- Cldn1 (claudin 1)
- Cyp26b1 (cytochrome P450, family 26, subfamily b, polypeptide 1)
- Cyp27b1 (cytochrome P450, family 27, subfamily b, polypeptide 1)
- Dgat2 (diacylglycerol O-acyltransferase 2)
- Elovl1 (ELOVL fatty acid elongase 1)
- Elovl3 (ELOVL fatty acid elongase 3)
- Elovl4 (ELOVL fatty acid elongase 4)
- Fabp5 (fatty acid binding protein 5, epidermal)
- Flg (filaggrin)
- Gja1 (gap junction protein, alpha 1)
- Grhl3 (grainyhead like transcription factor 3)
- Jup (junction plakoglobin)
- Kdf1 (keratinocyte differentiation factor 1)
- Klf4 (Kruppel-like transcription factor 4 (gut))
- Krt1 (keratin 1)
- Krt16 (keratin 16)
- Krt2 (keratin 2)
- Ltbp4 (latent transforming growth factor beta binding protein 4)
- Nsmaf (neutral sphingomyelinase (N-SMase) activation associated factor)
- Ovol1 (ovo like zinc finger 1)
- Prss8 (serine protease 8 (prostasin))
- Ptges3 (prostaglandin E synthase 3)
- Rarg (retinoic acid receptor, gamma)
- Rassf9 (Ras association (RalGDS/AF-6) domain family (N-terminal) member 9)
- Dsc1 (desmocollin 1)
- Robo4 (roundabout guidance receptor 4)
- Sav1 (salvador family WW domain containing 1)
- Scd1 (stearoyl-Coenzyme A desaturase 1)
- Sfn (stratifin)
- Sgpp1 (sphingosine-1-phosphate phosphatase 1)
- Slc27a4 (solute carrier family 27 (fatty acid transporter), member 4)
- Slurp1 (secreted Ly6/Plaur domain containing 1)
- Spink5 (serine peptidase inhibitor, Kazal type 5)
- St14 (suppression of tumorigenicity 14 (colon carcinoma))
- Tcrd (T cell receptor delta chain)
- Tgm1 (transglutaminase 1, K polypeptide)
- Tgm3 (transglutaminase 3, E polypeptide)
- Tmem79 (transmembrane protein 79)
- Tmprss13 (transmembrane protease, serine 13)
- Tnfrsf1a (tumor necrosis factor receptor superfamily, member 1a)
- TP63
